Organism: Homo sapiens
Source: DIANA-TarBase v9

Targets supported by HITS-CLIP (180):
ACVR2B ADAMTS7 ADH5 AFG3L2 AGO1 ALB ANO10 ANP32A APC2 ARHGAP17 ATAD2B ATP2B1 BACH2 BAZ2B BEX2 BLTP1 CACNA2D1 CACUL1 CADM2 CAMKV CDK5R1 CELSR2 CERS6 CHSY1 CLIP1
CLOCK CNOT7 CNTN1 COPS2 CPEB4 CPSF6 CYCS DAAM1 DCTN1 DDA1 DEK DHX8 DNMT3A DOCK9 DPM1 DYNLL1 EDC3 ELOVL4 ENSG00000241489 ENSG00000285827 ETNK1 FAM171B FAT3 FBXO30 FLNB
FNDC3B GABRB2 GATAD2B GDI1 GPR27 GRIA2 H1-2 H1-4 HEATR3 HECTD1 HHIP HIPK3 HNRNPD HNRNPDL HYCC2 IDS IGF1R ING1 INTS6 IPO13 ITGB8 ITSN1 IVNS1ABP KALRN KIT
KMT2A KMT2C LGALS3 LIN7C LRATD2 LRRC7 LSAMP MAN2A1 MAP2 MAPK14 MAPK6 MAPRE2 MARCHF5 MARCHF6 MARCKS MBD5 MCL1 MFN1 MMP16 MRPS18B MRTFB MT-CO1 MTF2 MTMR7 MTPN
MYH10 NBEA NCOR1 NETO2 NFIB NIPBL NOVA1 NPM1 NUFIP2 OSBP PBRM1 PDE7B PDS5A PGRMC1 PHF14 PIAS4 POU2F1 PPM1A PREX2 PRKAR2B PSMA2 PTPRZ1 QKI QSER1 RAP2A
RB1CC1 RCOR1 RNF19A RPL6 RPS6KB1 RSRC2 RUNX1T1 SECISBP2L SEL1L3 SESN3 SESTD1 SETBP1 SGTB SIK2 SKI SLC23A2 SLK SMG1 SNURF SOBP SUGP2 SV2A SYPL1 TAOK1 TCEA1
TCERG1 TIAL1 TMEM109 TMEM126B TMEM181 TNFAIP1 TNIK TNKS2 TOP2B TOPORS TRIB1 TSC2 TTLL7 UBA1 UBA2 UBE2K UBTD2 ULK2 VPS35 WDR17 WDR6 YWHAZ ZBTB20 ZBTB33 ZFHX4
ZNF343 ZNF436 ZNF609 ZNF670 ZNF875

microRNA: hsa-miR-552-5p
